Organism: Homo sapiens
Source: miEAA, miRTarBase mature

microRNAs (47):
hsa-miR-4257 hsa-miR-4695-5p hsa-miR-6499-3p hsa-miR-7703 hsa-miR-6765-3p hsa-miR-3612 hsa-miR-6771-3p hsa-miR-6516-5p hsa-miR-26b-5p hsa-miR-1227-3p hsa-miR-363-3p hsa-miR-6511a-5p hsa-miR-6849-3p hsa-miR-92b-3p hsa-miR-92a-3p hsa-miR-3622a-3p hsa-miR-548as-3p hsa-miR-7162-3p hsa-miR-367-3p hsa-miR-4470 hsa-miR-4325 hsa-miR-510-3p hsa-miR-4684-5p hsa-miR-548s hsa-miR-3622b-3p
hsa-miR-32-5p hsa-miR-3675-3p hsa-miR-665 hsa-miR-5186 hsa-miR-4786-5p hsa-miR-4768-3p hsa-miR-4537 hsa-miR-455-3p hsa-miR-3190-5p hsa-miR-653-5p hsa-miR-6086 hsa-miR-1827 hsa-miR-544b hsa-miR-4433a-3p hsa-miR-1910-3p hsa-miR-550b-2-5p hsa-miR-25-3p hsa-miR-942-3p hsa-miR-2467-3p hsa-miR-3926 hsa-miR-650 hsa-miR-377-5p

microRNA set: C1GALT1C1
